GO term: malate dehydrogenase activity
Species: Candida albicans SC5314
Database: Gene Ontology annotations
Description: Catalysis of the reversible conversion of pyruvate or oxaloacetate to malate.
Identifier: GO:0016615
Parent terms: is a oxidoreductase activity, acting on CH-OH group of donors
Child terms with annotated genes: malic enzyme activity (1); L-malate dehydrogenase (NAD+) activity (3)
Aspect: molecular function
Evidence codes: IEA electronic annotation; NAS non-traceable author statement

Genes annotated directly (3):
- MDH1 (malate dehydrogenase): enables, NAS PMID:11737641; NAS PMID:15387822; IEA
- MDH1-3 (malate dehydrogenase): enables, IEA
- MDH1-1 (malate dehydrogenase): enables, IEA

Further genes annotated to more specific terms (1):
- MAE1 (malate dehydrogenase (oxaloacetate-decarboxylating))
